Disease: Stomatin-Deficient Cryohydrocytosis with Mental Retardation, Seizures, Cataracts, and Massive Hepatosplenomegaly
Species: Rattus norvegicus
Database: Rat Genome Database disease ontology annotations
Identifier: DOID:9002035
Synonyms: GLUT1 DEFICIENCY SYNDROME WITH PSEUDOHYPERKALEMIA AND HEMOLYSIS; HEREDITARY CRYOHYDROCYTOSIS WITH REDUCED STOMATIN; SDCHCN; Stomatin-Deficient Cryohydrocytosis with Neurologic Defects
Parent terms: is a intellectual disability; is a epilepsy; is a cataract; is a Splenomegaly; is a Hepatomegaly
Evidence codes: ISO sequence orthology

Genes annotated directly (1):
- Slc2a1 (solute carrier family 2 member 1): ISO from CTD; ISO from OMIM; ISO from ClinVar PMID:10980529
